Compound: WAY-300535
Species: Homo sapiens
Database: Probes & Drugs

Targets (10):
- RECQL (RecQ like helicase): biochemical pActivity 4.4
- HPGD (15-hydroxyprostaglandin dehydrogenase): biochemical pActivity 4.95
- MEN1 (menin 1): biochemical pActivity 4.7
- NPSR1 (neuropeptide S receptor 1): biochemical pActivity 4.8
- MAPT (microtubule associated protein tau): biochemical pActivity 5.22
- KMT2A (lysine methyltransferase 2A): biochemical pActivity 4.7
- LMNA (lamin A/C): biochemical pActivity 4.9
- MCL1 (MCL1 apoptosis regulator, BCL2 family member): biochemical pActivity 5.3
- ALDH1A1 (aldehyde dehydrogenase 1 family member A1): biochemical pActivity 4.85
- HTT (huntingtin): biochemical pActivity 5.5
